Cancer stem cell, Undefined, Rectal Cancer
Homo sapiens, CellMarker 2.0

Papers: Increased CD133 expression after preoperative chemoradiotherapy in rectal cancers other than mucin-rich tumors. Virchows Archiv : an international journal of pathology 2012 (PMID 22453233)
Tissue: Undefined
Condition: Rectal Cancer

Marker genes (1):
- PROM1 (prominin 1): reported as CD133; experiment (PMID 22453233)
